Organism: Nakaseomyces glabratus CBS 138
Source: Candida Genome Database phenotype annotations

Genes whose perturbation gives this phenotype (1):
- KSP1 (putative serine/threonine protein kinase KSP1): null, haploid, classical genetics, mutant lacks delayed lysis of macrophages, instead showing lysis sooner than wt PMID:41718479

Phenotype: resistance to phagocytosis: abnormal
The ability of a pathogen to evade or escape phagocytosis by host cells such as macrophages.
